Relations of Homo sapiens TSC22D1 in curated interaction databases, through Pathway Commons

TSC22D1 interacts with A2M (IntAct/BioGRID) [PMID 21900206]; ACTB (IntAct) [PMID 34681573]; ACVR1 (BioGRID) [PMID 21791611]; ACVR1B (BioGRID) [PMID 21791611]; ACVRL1 (BioGRID) [PMID 21791611]; ADAM19 (BioGRID) [PMID 33961781]; ADCYAP1R1 (IntAct) [PMID 34681573]; ADGRG2 (HPRD) [PMID 15174051]; ADRA1B (HPRD) [PMID 15174051]; AGA (HPRD) [PMID 15174051]; AHSG (HPRD) [PMID 15174051]; ALB (IntAct/BioGRID/HPRD) [PMID 15174051]; AMPD3 (HPRD) [PMID 15174051]; AP1M1 (HPRD) [PMID 15174051]; AP4E1 (HPRD) [PMID 15174051]; APLP1 (IntAct/BioGRID/HPRD) [PMID 16169070, 21900206]; APOA1 (HPRD) [PMID 15174051]; APOA2 (HPRD) [PMID 15174051]; APOA4 (HPRD) [PMID 15174051]; APOC1 (HPRD) [PMID 15174051]; APOC2 (HPRD) [PMID 15174051]; APOC3 (HPRD) [PMID 15174051]; APOE (HPRD) [PMID 15174051]; APP (IntAct) [PMID 32814053]; ARCN1 (IntAct) [PMID 17353931].
TSC22D1 interacts with ASAH1 (IntAct/BioGRID/HPRD) [PMID 16169070]; ATM (HPRD) [PMID 15174051]; ATP5MG (IntAct) [PMID 17353931]; ATP5MK (IntAct) [PMID 17353931]; BAG6 (IntAct/BioGRID) [PMID 17353931]; BBC3 (HPRD) [PMID 15174051]; BMPR1A (BioGRID) [PMID 21791611]; BMPR1B (BioGRID) [PMID 21791611]; CA10 (IntAct/BioGRID) [PMID 26186194, 28514442, 33961781]; CABLES1 (HPRD) [PMID 15174051]; CACNA1A (IntAct/BioGRID) [PMID 21078624]; CAMTA1 (HPRD) [PMID 15174051]; CARHSP1 (IntAct/BioGRID) [PMID 21900206]; CBL (BioGRID) [PMID 36470425]; CBR1 (IntAct) [PMID 34681573]; CCDC59 (IntAct) [PMID 17353931]; CCDC90B (IntAct/BioGRID/HPRD) [PMID 16169070, 21900206]; CD2AP (BioGRID) [PMID 22863883]; CDC45 (IntAct/HPRD) [PMID 15174051, 17353931]; CDCP1 (HPRD) [PMID 15174051]; CDK2 (IntAct/BioGRID) [PMID 17353931]; CENPF (IntAct) [PMID 17353931]; CEP44 (HPRD) [PMID 15174051]; CFB (HPRD) [PMID 15174051]; CFD (HPRD) [PMID 15174051].
TSC22D1 interacts with CFH (HPRD) [PMID 15174051]; CFTR (IntAct) [PMID 35156780]; CHD3 (IntAct/BioGRID) [PMID 21900206]; CHKB (HPRD) [PMID 15174051]; CHMP4A (IntAct) [PMID 34681573]; CLCA2 (HPRD) [PMID 15174051]; CLPX (IntAct) [PMID 17353931]; CNOT1 (HPRD) [PMID 15174051]; COPB2 (IntAct/BioGRID) [PMID 17353931]; COPG1 (IntAct) [PMID 17353931]; CORO2B (IntAct/BioGRID/HPRD) [PMID 16169070]; CRB1 (IntAct/HPRD) [PMID 15174051, 17353931]; CRMP1 (IntAct/BioGRID) [PMID 21900206]; CROT (HPRD) [PMID 15174051]; CST3 (HPRD) [PMID 15174051]; CTNNB1 (BioGRID) [PMID 35271311]; CTSL (HPRD) [PMID 15174051]; CUL4A (IntAct) [PMID 17353931]; DCD (IntAct/HPRD) [PMID 15174051, 34681573]; DDAH2 (IntAct/BioGRID) [PMID 21900206]; DDB1 (IntAct) [PMID 17353931]; DERL1 (HPRD) [PMID 15174051]; DGKG (HPRD) [PMID 15174051]; DHDH (BioGRID) [PMID 26186194]; DICER1 (HPRD) [PMID 15174051].
TSC22D1 interacts with DMD (HPRD) [PMID 15174051]; DNAAF5 (IntAct/BioGRID) [PMID 17353931]; DNAJB6 (IntAct) [PMID 17353931]; DNMT3B (IntAct/BioGRID) [PMID 21900206]; DPM1 (IntAct) [PMID 17353931]; DYNC1H1 (IntAct/BioGRID) [PMID 17353931]; EED (IntAct/BioGRID) [PMID 21900206]; EEF1G (IntAct) [PMID 34681573]; EFR3A (IntAct) [PMID 17353931]; EHD4 (IntAct) [PMID 17353931]; ELOB (IntAct/BioGRID) [PMID 17353931, 31253590]; ELOC (IntAct) [PMID 17353931]; ELP1 (BioGRID) [PMID 22863883]; EMC1 (IntAct/BioGRID) [PMID 17353931]; EMC8 (IntAct) [PMID 17353931]; EPPK1 (IntAct/BioGRID) [PMID 17353931]; ERG28 (IntAct/BioGRID) [PMID 21900206]; F2 (HPRD) [PMID 15174051]; F7 (HPRD) [PMID 15174051]; FAF1 (IntAct/BioGRID) [PMID 21900206]; FAM20C (IntAct/BioGRID) [PMID 21900206]; FAM24B (BioGRID) [PMID 33961781]; FAM72D (IntAct) [PMID 17353931]; FANCI (IntAct) [PMID 17353931]; FASTKD2 (IntAct) [PMID 17353931].
TSC22D1 interacts with FBL (IntAct) [PMID 34681573]; FBN3 (IntAct/BioGRID) [PMID 21900206]; FGA (HPRD) [PMID 15174051]; FN1 (HPRD) [PMID 15174051]; GABBR1 (HPRD) [PMID 15174051]; GAPDH (IntAct) [PMID 34681573]; GARIN5B (HPRD) [PMID 15174051]; GCN1 (IntAct/BioGRID/HPRD) [PMID 15174051, 17353931]; GEMIN4 (IntAct) [PMID 17353931]; GFAP (HPRD) [PMID 15174051]; GJC2 (HPRD) [PMID 15174051]; GMPPB (IntAct) [PMID 17353931]; GNB2 (IntAct/BioGRID) [PMID 21900206]; GNB5 (IntAct/BioGRID) [PMID 21900206]; GNL3 (IntAct) [PMID 34681573]; GORASP2 (IntAct/BioGRID) [PMID 32296183]; GRAP2 (HPRD) [PMID 15174051]; GSN (HPRD) [PMID 15174051]; GSTK1 (IntAct/BioGRID) [PMID 17353931]; H1-2 (IntAct) [PMID 34681573]; H1-4 (IntAct) [PMID 34681573]; H1-6 (IntAct) [PMID 34681573]; HACD3 (IntAct) [PMID 17353931]; HAX1 (IntAct) [PMID 17353931]; HIGD1A (IntAct) [PMID 17353931].
TSC22D1 interacts with HMGXB4 (IntAct/BioGRID) [PMID 21900206]; HNRNPA1 (IntAct) [PMID 34681573]; HNRNPL (BioGRID) [PMID 28611215]; HNRNPM (IntAct/BioGRID) [PMID 17353931]; HP (HPRD) [PMID 15174051]; HPX (HPRD) [PMID 15174051]; HSPB1 (IntAct) [PMID 17353931]; IARS1 (BioGRID) [PMID 17353931]; IGDCC4 (HPRD) [PMID 15174051]; IGHG1 (HPRD) [PMID 15174051]; IGKC (HPRD) [PMID 15174051]; IPO9 (IntAct) [PMID 17353931]; ITGA2 (HPRD) [PMID 15174051]; ITGB5 (HPRD) [PMID 15174051]; ITIH1 (HPRD) [PMID 15174051]; JARID2 (HPRD) [PMID 15174051]; KCNMA1 (HPRD) [PMID 15174051]; KLK3 (HPRD) [PMID 15174051]; KMT2B (IntAct/BioGRID) [PMID 21900206]; KMT2C (IntAct/BioGRID) [PMID 21900206]; KRT1 (IntAct/HPRD) [PMID 15174051, 34681573]; KRT10 (HPRD) [PMID 15174051]; KRT13 (HPRD) [PMID 15174051]; KRT14 (HPRD) [PMID 15174051]; KRT16 (HPRD) [PMID 15174051].
TSC22D1 interacts with KRT5 (HPRD) [PMID 15174051]; KRT6A (HPRD) [PMID 15174051]; KRT6B (HPRD) [PMID 15174051]; KRT9 (IntAct/HPRD) [PMID 15174051, 34681573]; KRTCAP2 (IntAct) [PMID 17353931]; LARP7 (BioGRID) [PMID 22863883]; LAS1L (IntAct) [PMID 17353931]; LAT (HPRD) [PMID 15174051]; LDB3 (HPRD) [PMID 15174051]; LMNB1 (IntAct) [PMID 34681573]; LONP1 (IntAct) [PMID 17353931]; LRIF1 (IntAct/BioGRID) [PMID 21900206]; MAGED2 (IntAct) [PMID 17353931]; MAIP1 (IntAct) [PMID 17353931]; MAP3K12 (IntAct/BioGRID/HPRD) [PMID 16169070]; MAPT (IntAct) [PMID 35063084]; MCM3 (IntAct) [PMID 17353931]; MCM3AP (IntAct/BioGRID) [PMID 21900206]; MFN1 (IntAct) [PMID 17353931]; MIA2 (HPRD) [PMID 15174051]; MICOS13 (IntAct) [PMID 17353931]; MMS19 (IntAct) [PMID 17353931]; MTHFD1L (IntAct) [PMID 17353931]; MTR (IntAct/BioGRID) [PMID 17353931]; MYL4 (HPRD) [PMID 15174051].
TSC22D1 interacts with MYO1B (IntAct) [PMID 17353931]; MYO1D (IntAct) [PMID 17353931]; NCOA3 (HPRD) [PMID 15174051]; NCOA5 (IntAct/BioGRID) [PMID 21900206]; NDUFA4 (IntAct) [PMID 17353931]; NDUFA9 (IntAct/BioGRID) [PMID 17353931]; NLRC4 (HPRD) [PMID 15174051]; NPHS1 (HPRD) [PMID 15174051]; NRBP1 (IntAct/BioGRID) [PMID 17353931, 32160551, 32707033, 33961781, 35271311]; NRBP2 (IntAct/BioGRID) [PMID 32707033]; NTAQ1 (IntAct/BioGRID) [PMID 25416956, 31515488, 32296183]; NUP50 (BioGRID) [PMID 22863883]; NUP93 (IntAct/BioGRID) [PMID 17353931]; OBSL1 (HPRD) [PMID 15174051]; OR2T6 (HPRD) [PMID 15174051]; OR3A2 (HPRD) [PMID 15174051]; OR4C12 (IntAct) [PMID 17353931]; OR8D2 (HPRD) [PMID 15174051]; OSTC (IntAct) [PMID 17353931]; OTUB1 (IntAct/BioGRID) [PMID 21900206]; PALB2 (HPRD) [PMID 15174051]; PCBP1 (IntAct) [PMID 17353931]; PCDH1 (HPRD) [PMID 15174051]; PCED1B (HPRD) [PMID 15174051]; PCNA (IntAct) [PMID 17353931].
TSC22D1 interacts with PDE4B (HPRD) [PMID 15174051]; PDHB (IntAct/BioGRID) [PMID 21900206]; PDZRN4 (HPRD) [PMID 15174051]; PEG3 (HPRD) [PMID 15174051]; PF4V1 (HPRD) [PMID 15174051]; PHB2 (IntAct) [PMID 17353931]; PLA2G4F (HPRD) [PMID 15174051]; PLAG1 (HPRD) [PMID 15174051]; PLEC (IntAct) [PMID 17353931]; PLEKHG2 (IntAct) [PMID 34681573]; POLDIP2 (IntAct) [PMID 17353931]; POU6F2 (HPRD) [PMID 15174051]; PPBP (HPRD) [PMID 15174051]; PRG4 (HPRD) [PMID 15174051]; PRKCI (IntAct/BioGRID) [PMID 21900206]; PRPF19 (IntAct) [PMID 17353931]; PRSS3 (HPRD) [PMID 15174051]; PSMB1 (IntAct) [PMID 17353931]; PTN (BioGRID) [PMID 21988832]; PTPRCAP (IntAct) [PMID 34681573]; QARS1 (IntAct/BioGRID) [PMID 21900206]; QTRT2 (HPRD) [PMID 15174051]; RANBP2 (HPRD) [PMID 15174051]; RANBP3 (HPRD) [PMID 15174051]; RB1CC1 (IntAct) [PMID 17353931].
TSC22D1 interacts with RBFOX1 (IntAct) [PMID 17353931]; RESF1 (HPRD) [PMID 15174051]; RFC5 (IntAct) [PMID 17353931]; RGS1 (IntAct/BioGRID/HPRD) [PMID 16169070]; RLF (HPRD) [PMID 15174051]; RND1 (IntAct) [PMID 34681573]; RNF4 (BioGRID) [PMID 29180619]; RPA3 (IntAct/BioGRID) [PMID 17353931]; RPL38 (IntAct) [PMID 17353931]; RPL5 (IntAct/BioGRID) [PMID 21900206]; RPN2 (IntAct) [PMID 17353931]; RPS14 (IntAct) [PMID 17353931]; RPS2 (IntAct) [PMID 34681573]; RPS6 (IntAct) [PMID 34681573]; RPS9 (IntAct) [PMID 17353931]; RYR2 (HPRD) [PMID 15174051]; SACS (HPRD) [PMID 15174051]; SCAF1 (HPRD) [PMID 15174051]; SCN5A (HPRD) [PMID 15174051]; SEC61A1 (IntAct) [PMID 17353931]; SEC61B (HPRD) [PMID 15174051]; SEMA6C (HPRD) [PMID 15174051]; SERPING1 (HPRD) [PMID 15174051]; SERPINH1 (IntAct) [PMID 17353931]; SETDB1 (IntAct/BioGRID/HPRD) [PMID 16169070, 21900206].
TSC22D1 interacts with SETX (HPRD) [PMID 15174051]; SFXN1 (IntAct/BioGRID) [PMID 17353931]; SFXN4 (IntAct) [PMID 17353931]; SGO2 (HPRD) [PMID 15174051]; SH3BP5 (HPRD) [PMID 15174051]; SLA2 (HPRD) [PMID 15174051]; SLC16A1 (IntAct) [PMID 17353931]; SLC1A5 (HPRD) [PMID 15174051]; SLC25A10 (IntAct) [PMID 17353931]; SLC25A13 (HPRD) [PMID 15174051]; SLC25A22 (IntAct/BioGRID) [PMID 17353931]; SLC3A2 (IntAct) [PMID 17353931]; SLC9A8 (HPRD) [PMID 15174051]; SMAD6 (BioGRID) [PMID 21791611]; SMAD7 (BioGRID) [PMID 21791611]; SNRNP200 (BioGRID) [PMID 22863883]; SNX2 (IntAct) [PMID 17353931]; SORBS3 (HPRD) [PMID 15174051]; SP110 (IntAct/BioGRID) [PMID 21900206]; SPACA9 (IntAct/BioGRID) [PMID 21900206]; SPAST (HPRD) [PMID 15174051]; SPATA31A7 (HPRD) [PMID 15174051]; SPRED1 (IntAct/BioGRID) [PMID 21900206]; SRPRB (IntAct/BioGRID) [PMID 17353931]; SSR4 (IntAct) [PMID 17353931].
TSC22D1 interacts with ST13 (HPRD) [PMID 15174051]; SYNJ2BP (BioGRID) [PMID 33961781]; TAF1 (BIND) [PMID 12808131]; TAF5L (IntAct/BioGRID) [PMID 21900206]; TBRG4 (IntAct) [PMID 17353931]; TELO2 (IntAct) [PMID 17353931]; TGFBR1 (BioGRID) [PMID 21791611]; TGFBR2 (BioGRID) [PMID 21791611]; THRAP3 (HPRD) [PMID 15174051]; TIAM1 (HPRD) [PMID 15174051]; TIMM50 (IntAct) [PMID 17353931]; TLE1 (IntAct/BioGRID) [PMID 21900206]; TLN2 (HPRD) [PMID 15174051]; TMEM115 (HPRD) [PMID 15174051]; TMEM33 (IntAct) [PMID 17353931]; TOR1AIP2 (IntAct) [PMID 17353931]; TP53 (BioGRID) [PMID 22870275]; TPT1 (IntAct) [PMID 18325344]; TRAPPC11 (HPRD) [PMID 15174051]; TSC22D3 (IntAct/BioGRID) [PMID 17353931, 28514442, 33961781]; TSC22D4 (IntAct/BioGRID/HPRD) [PMID 10488076, 26186194, 28514442, 33961781]; TTC27 (IntAct) [PMID 17353931]; TTI1 (BioGRID) [PMID 22863883]; TTN (HPRD) [PMID 15174051]; TTPAL (HPRD) [PMID 15174051].
TSC22D1 interacts with TTR (HPRD) [PMID 15174051]; UBE2D1 (IntAct/BioGRID) [PMID 21900206]; UBE2I (IntAct) [PMID 20936779]; UCK2 (IntAct) [PMID 17353931]; UNC119 (IntAct/BioGRID) [PMID 21900206]; UNK (BioGRID) [PMID 25737280]; USP47 (IntAct) [PMID 34681573]; USP9X (IntAct) [PMID 17353931]; VEPH1 (IntAct) [PMID 17353931]; VIM (IntAct/BioGRID) [PMID 21900206]; WDR73 (IntAct/BioGRID) [PMID 21900206]; WIZ (IntAct/BioGRID) [PMID 21900206]; WNK1 (BioGRID) [PMID 20936779]; XPO5 (IntAct) [PMID 17353931]; XPO7 (IntAct) [PMID 17353931]; ZC3HC1 (IntAct/BioGRID) [PMID 21900206]; ZNF232 (HPRD) [PMID 15174051]; ZNF292 (HPRD) [PMID 15174051]; ZW10 (IntAct) [PMID 17353931].